Organism: Schizosaccharomyces pombe
Source: Gene Ontology annotations
Aspect: biological process
Evidence codes: EXP inferred from experiment; IBA biological aspect of ancestor; IDA direct assay; IEA electronic annotation

Genes annotated directly (7):
- pus1: involved in, IDA PMID:11095668; EXP PMID:40829803; IEA; IBA
- deg1 (tRNA-pseudouridine synthase): involved in, EXP PMID:40829803; IBA; IEA
- pus2: involved in, EXP PMID:40829803; IEA; IBA
- pus3: involved in, EXP PMID:40829803; IEA; IBA
- pus9 (tRNA pseudouridylate synthase): involved in, EXP PMID:40829803; IEA
- pus4: involved in, EXP PMID:40829803
- pus7 (pseudouridine synthase): involved in, EXP PMID:40829803

GO term: tRNA pseudouridine synthesis
The intramolecular conversion of uridine to pseudouridine in a tRNA molecule.
Identifier: GO:0031119
Parent terms: is a pseudouridine synthesis; is a tRNA modification
